Organism: Mus musculus
Source: Enrichr library MGI Mammalian Phenotype Level 4 2024
Set type: genes associated with a phenotype
Resource: http://www.informatics.jax.org/

Genes (12):
Ankfy1 Arglu1 Atp7a Dnm1l Ercc6l Hltf Htra2 Katnb1 Magoh Malat1 Pnkp Tafa2

Gene list: Increased Brain Apoptosis MP:0014178
